Organism: Mus musculus
Source: DIANA-TarBase v9

Targets supported by HITS-CLIP (366):
Tm9sf3, Clta, Wac, Uhrf2, Usp8, Cdhr5, Scd1, Ambp, Cyb5b, Svil, Pafah1b1, Ssr2, Tlr5, Ythdf2, Smim15, Arhgap1, Rbx1, Kdm2a, Slc30a4, Tmem205, Pink1, Arhgef3, Parp12, Gpr146, Utp4,
Ptprf, Fkbp2, Cox8a, Kpna1, Rasa1, Nup155, Nedd1, Apoa2, Pfn1, Baz1b, Rcbtb2, Mmd, Rftn1, Usp38, Hsd17b4, Unc13b, Mical2, Dgat2, Ctr9, Mtmr14, Ccdc66, Mtus1, Rbm47, Ca3, Yif1b,
Acsf2, Cyp2b10, Ccne2, Srsf1, Eif4g1, Kcnd2, Styxl2, Saa4, Mrpl45, Il12rb2, Rmnd5a, Tecr, Ccdc127, Slf1, Prg4, Hnrnpul1, Gpt2, Pah, Yap1, Tfe3, C6, Mdh1, St3gal4, Uba1, Pkm,
Lrg1, Lrp1, Atp13a3, Myot, Sbk1, Casz1, Tmem106b, Diaph1, Vwa8, Dlst, Fnip1, Ranbp2, Ctnnd1, Kng1, Thoc7, Mlxipl, Pigt, Efcab14, Pon1, Fsd2, Dido1, Dynlt3, Clptm1l, Cdc27, Slc38a2,
Taok1, Tex2, Aadac, Dgke, Slc22a23, Pgrmc1, Epha2, Myom2, mt-Nd2, Idh1, Selenbp2, Ivd, Idh2, Zeb1, Trim55, Tgif1, Xpo7, Tln1, Rnf145, Acad11, Adgrl2, Ap1g1, Igf1, Oat, Rhoq,
Pcnx3, Cdk17, Acadl, Atp7a, Shmt1, Nelfa, Arl6ip1, Apob, Aak1, Rictor, Pbld2, Pttg1, Ivns1abp, Pdp1, Dmxl2, Tmod1, C8b, Tnrc6b, Zbtb33, Snx9, Jph2, Ehd3, Nit1, Dixdc1, Tmem245,
Srr, Atp1a2, Dync1h1, Pygb, Atp1b1, Pfkfb2, Eif3a, Golph3, Tbc1d32, Ubap1, Mrpl34, Pik3ip1, Actr10, Nedd4, Paip2, Erlin1, Rnf6, Arhgap29, Lgals1, Huwe1, Csnk1a1, Dlc1, Zyg11b, Npr1, Cramp1,
Aplp2, Phf20l1, Psma7, Tet2, Arrdc3, Rab3gap1, Orai3, Alpk3, Rchy1, Cpeb2, Bnip3l, Tob1, Cltc, Hnrnpl, Hspa4l, Ttn, Clic5, Atp5f1b, Mims1, AI661453, Ubr4, Stau2, Chd7, Dok7, Fgfr3,
Ago2, Osbpl8, Tmbim6, Natd1, Fads3, Mdp1, Casd1, Rack1, Rac1, Nod1, Rnf20, Klf3, Nqo1, Tfg, Capns1, Wnk1, Kctd9, Ndufs1, Ubap2l, Gatad1, Med13l, Gcn1, Srd5a1, Gnas, Etnk2,
Cog4, Sec24a, Nbeal1, Tat, Add1, Jmjd1c, Cps1, Abcb7, Bltp2, Phtf2, Akap11, Copb1, Irak2, Nr3c1, Ndufaf5, Aldh4a1, Lrpprc, Ndufa10, Dmxl1, Cops7b, Slc6a8, Rasip1, Sh3bgr, Nudt9, Acsl4,
Ccng2, Zfr, Sh3bp5, Plin4, Adap2, Bcl9l, Avl9, Stard7, Anxa2, Qrich1, Smad4, Atp2a2, Bod1l, Tgm2, Supt7l, Rfx4, Chd4, Aldh7a1, Becn1, Kif2a, Slc25a13, Ehd4, Jmy, Ipo5, Ccny,
Epc1, Hectd1, Sigirr, Ces1c, Cpq, Foxa1, Nox4, Foxred1, Akap6, Cnot6, Rps6ka3, Aifm2, Slc27a2, Ints8, Psmb4, Dennd5b, Gfpt1, Hars1, Pitrm1, Ces3a, Zswim8, Myo18a, Atrx, Gmps, Kras,
Pxmp2, Cyp26b1, Hdlbp, Dcaf12, F5, Snx30, Plxnb2, Prpf31, Tor1aip1, Zyg11a, Ctnnb1, Dnase2a, Eif3i, Pik3r1, Copg2, Slc38a10, Notch1, Prune2, Nrip1, Zdhhc18, Pdcd6ip, Ranbp10, Scaf11, Onecut1, Yod1,
Flnc, Ddx3y, Nup98, Ehhadh, Hs1bp3, Uprt, Dhx30, Klf9, Rabgap1, Ogdh, Klf10, Zfp512b, Zbtb16, S100a9, Mbtps2, Prpf8, Ctnna1, Rnf25, Slc25a25, Sf3b2, Aifm1, Cdkn2aip, Rtn2, Gnmt, Sympk,
Mgam, Nectin2, Sfxn3, Tmem67, Wdr26, Anapc7, Cstf3, Celf1, Aldh6a1, Crebl2, Abtb3, Scarf1, Aldh1l1, Psme4, Rhobtb3, Agxt

microRNA: mmu-miR-503-3p
